Organism: Homo sapiens
Source: Harmonizome dataset GeneRIF Biological Term Annotations
Set type: biological term
Association: gene-biological term associations from literature-supported statements describing functions of genes
Measurement: association by literature curation

Genes (19):
- ADAM10 (ADAM metallopeptidase domain 10)
- CD8A (CD8 subunit alpha)
- LAT (linker for activation of T cells)
- RAG1 (recombination activating 1)
- CTNNB1 (catenin beta 1)
- ATOH1 (atonal bHLH transcription factor 1)
- RUNX1 (RUNX family transcription factor 1)
- DNAJA3 (DnaJ heat shock protein family (Hsp40) member A3)
- RBPJ (recombination signal binding protein for immunoglobulin kappa J region)
- RAG2 (recombination activating 2)
- EGR3 (early growth response 3)
- FOXA1 (forkhead box A1)
- MYB (MYB proto-oncogene, transcription factor)
- FOXP1 (forkhead box P1)
- RASA1 (RAS p21 protein activator 1)
- MICA (MHC class I polypeptide-related sequence A)
- KLRA1P (killer cell lectin like receptor A1, pseudogene)
- CCR7 (C-C motif chemokine receptor 7)
- CD4 (CD4 molecule)

Set: doublepositive
